Disease: craniosynostosis 3
Species: Homo sapiens
Database: Rat Genome Database disease ontology annotations
Description: A craniosynostosis that has material basis in heterozygous mutation in the TCF12 gene on chromosome 15q21.
Identifier: DOID:0061011
Synonyms: coronal craniosynostosis; CRS3; TCF12-RELATED CRANIOSYNOSTOSIS
Parent terms: is a autosomal dominant disease; is a craniosynostosis
Evidence codes: IAGP association of genotype and phenotype

Genes annotated directly (10):
- FGFR3 (fibroblast growth factor receptor 3): IAGP from ClinVar PMID:10053006
- ASH1L (ASH1 like histone lysine methyltransferase): IAGP from ClinVar
- TWIST1 (twist family bHLH transcription factor 1): IAGP from ClinVar PMID:25741868
- POGZ (pogo transposable element derived with ZNF domain): IAGP from ClinVar PMID:25533962
- CYP26B1 (cytochrome P450 family 26 subfamily B member 1): IAGP from ClinVar PMID:25741868
- CDC45 (cell division cycle 45): IAGP from ClinVar PMID:28492532
- FGFR2 (fibroblast growth factor receptor 2): IAGP from ClinVar; IAGP from ClinVar PMID:10067911
- KMT5B (lysine methyltransferase 5B): IAGP from ClinVar PMID:25741868
- TCF12 (transcription factor 12): IAGP from ClinVar; IAGP from OMIM; IAGP from ClinVar PMID:23354436; 3 more
- ALX4 (ALX homeobox 4): IAGP from ClinVar PMID:19692347
